Gene set: TG(18:3(6Z,9Z,12Z)/20:0/20:2n6)
Species: Homo sapiens
Database: Harmonizome dataset HMDB Metabolites of Enzymes
Link: http://www.hmdb.ca/metabolites/HMDB52902
Set type: metabolite
Association: protein-metabolite associations by manual literature curation
Measurement: association by literature curation

Genes (34):
MOGAT1, CD36, LIPA, APOA1, PNLIP, CPT2, LIPG, P4HB, PNLIPRP1, APOB, MOGAT3, CES1, APOE, CPT1A, APOA5, APOC3, LIPC, LIPF, MGLL, CPT1B, DGAT2, PNPLA4, LIPE, APOA4, CEL,
CETP, SLC27A1, PLB1, DGAT1, PNPLA3, MOGAT2, LPL, MTTP, PNLIPRP2
